# hsa-miR-1204

Organism: Homo sapiens
Source: Harmonizome dataset TargetScan Predicted Conserved microRNA Targets
Set type: microRNA
Association: target gene-microRNA associations predicted using conserved miRNA seed sequences
Measurement: association by computational motif search

microRNA 1204. microRNAs (miRNAs) are short (20-24 nt) non-coding RNAs that are involved in post-transcriptional regulation of gene expression in multicellular organisms by affecting both the stability and translation of mRNAs. miRNAs are transcribed by RNA polymerase II as part of capped and polyadenylated primary transcripts (pri-miRNAs) that can be either protein-coding or non-coding. The primary transcript is cleaved by the Drosha ribonuclease III enzyme to produce an approximately 70-nt stem-loop precursor miRNA (pre-miRNA), which is further cleaved by the cytoplasmic Dicer ribonuclease to generate the mature miRNA and antisense miRNA star (miRNA*) products. The mature miRNA is incorporated into a RNA-induced silencing complex (RISC), which recognizes target mRNAs through imperfect base pairing with the miRNA and most commonly results in translational inhibition or destabilization of the target mRNA. The RefSeq represents the predicted microRNA stem-loop. [provided by RefSeq, Sep 2009] (NCBI Entrez Gene Database, 100302185)

Genes (11):
CNNM3, PDPK1, CFL2, PAX6, ALX4, LRRN3, ADCYAP1, GRIN2D, PHF21A, ZER1, OSM

Link: http://www.targetscan.org/cgi-bin/targetscan/vert_70/targetscan.cgi?mirg=hsa-miR-1204
